# psoriasis 7

Organism: Rattus norvegicus
Source: Rat Genome Database disease ontology annotations
Evidence codes: ISO sequence orthology

A psoriasis that has material basis in variation in a region on chromosome 1p that includes IL23R.

Genes annotated directly (1):
- Il23r (interleukin 23 receptor): ISO from OMIM; ISO from ClinVar PMID:25741868

Identifier: DOID:0111279
Synonyms: PSORS7
Parent terms: is a psoriasis
